Milroy disease ORPHA:79452
Homo sapiens, Enrichr library Orphanet Augmented 2021

Set type: genes associated with a disease
Resource: http://www.orphadata.org/

Genes (103):
SEMA3F, GJC2, THSD1, GFPT2, SRPX, PXDN, GAS6, TGFB1I1, COL4A1, LTBP2, COL5A1, TWIST2, HTRA1, MRC2, NHERF2, RASIP1, LOXL2, ARHGEF25, ZNF358, TEAD2, ADAMTS1, NLGN2, NGF, ZDHHC1, NID2,
CRIP2, PEAR1, ADGRL4, TPM2, ADAMTSL1, CCN2, RAMP2, BGN, CDC42EP1, SCARA3, TSPAN9, COL6A1, LAMB2, EFEMP2, SLIT2, COL6A2, SERPINH1, GPC1, COL18A1, ROBO4, COL5A2, CAV1, FSTL1, GPSM1, EHD2,
P3H3, KIF7, IGFBP4, GLI3, SIX5, CASKIN2, ARHGEF17, SHANK3, FAT4, BOK, AMOTL2, GPR176, GJA1, FZD8, EPHA2, ADGRA2, LOXL1, DAB2IP, MTSS2, LMOD1, RAB11FIP5, TNS2, COL12A1, SMTN, FKBP10,
KIRREL1, SYDE1, FLT4, CCN1, HSPB6, HSPA12B, FLNC, MXRA8, DKK3, CNOT12, EFEMP1, CAVIN1, SOX18, HSPG2, C1QTNF5, ADAMTS7, COL4A2, FOXC2, IGFBP6, MMP2, SCARF2, AC255361, GNA11, GLIS2, NTN4,
DMPK, VEGFC, EGFL7
